# immunoglobulin mediated immune response

Organism: Danio rerio
Source: Gene Ontology annotations
Aspect: biological process
Evidence codes: IBA biological aspect of ancestor

An immune response mediated by immunoglobulins, whether cell-bound or in solution.

Genes annotated directly (2):
- il2rb (interleukin 2 receptor subunit beta): involved in, IBA
- il2rgb (interleukin 2 receptor subunit gamma b): involved in, IBA

Further genes annotated to more specific terms (6):
- c1qc (complement C1q C chain)
- batf (basic leucine zipper ATF-like transcription factor)
- rnf168 (ring finger protein 168)
- si:ch211-180a12.2 (si:ch211-180a12.2)
- sanbr (SANT and BTB domain regulator of CSR)
- rnf8 (ring finger protein 8, E3 ubiquitin protein ligase)

Identifier: GO:0016064
Synonyms: antibody-mediated immune response
Parent terms: is a B cell mediated immunity
Child terms with annotated genes: immunoglobulin production involved in immunoglobulin-mediated immune response (4); humoral immune response mediated by circulating immunoglobulin (2)
